Organism: Saccharomyces cerevisiae S288C
Source: Gene Ontology annotations
Aspect: biological process
Evidence codes: IBA biological aspect of ancestor; IDA direct assay; IEA electronic annotation; IMP mutant phenotype; NAS non-traceable author statement

Genes annotated directly (17):
- SEC18 (AAA family ATPase SEC18): involved in, IDA PMID:9382859
- SLY1 (syntaxin-binding protein): involved in, IMP PMID:8636207
- SNC1 (SNAP receptor SNC1): involved in, NAS PMID:9427746
- TLG1 (Tlg1p): involved in, NAS PMID:9427746; NAS PMID:9565594
- BOS1 (Bos1p): involved in, IDA PMID:11001058; IMP PMID:8500167
- SEC22 (SNAP receptor SEC22): involved in, IDA PMID:11001058; IMP PMID:12221135; IBA
- USO1 (Uso1p): involved in, IEA
- YKT6 (palmitoyltransferase YKT6): involved in, NAS PMID:11959998
- SED5 (t-SNARE syntaxin): involved in, IDA PMID:11001058; NAS PMID:11959998; IMP PMID:9545229
- SNC2 (SNAP receptor SNC2): involved in, NAS PMID:9565594
- SFT1 (Sft1p): involved in, NAS PMID:11959998
- YIP1 (transporter YIP1): involved in, IMP PMID:12657649; IBA
- SEC17 (alpha-soluble NSF attachment protein SEC17): involved in, IDA PMID:1601878
- TLG2 (t-SNARE syntaxin TLG2): involved in, NAS PMID:9427746; NAS PMID:9565594
- VTI1 (v-SNARE protein VTI1): involved in, NAS PMID:9427746; NAS PMID:9565594; IBA
- BET1 (Bet1p): involved in, IDA PMID:11001058
- GOS1 (Gos1p): involved in, NAS PMID:11959998

Complexes and other annotated entities (4):
- Endosomal SNARE complex TLG2-VTI1-TLG1-SNC1: involved in, NAS PMID:9427746
- Golgi SNARE complex SED5-GOS1-SFT1-YKT6: involved in, NAS PMID:11959998
- Golgi SNARE complex SED5-BOS1-BET1-SEC22: involved in, IDA PMID:11001058
- Endosomal SNARE complex TLG2-VTI1-TLG1-SNC2: involved in, NAS PMID:9565594

GO term: vesicle fusion with Golgi apparatus
The joining of the lipid bilayer membrane around a vesicle to the lipid bilayer membrane around the Golgi.
Identifier: GO:0048280
Parent terms: is a vesicle fusion; is a Golgi organization; part of Golgi vesicle transport
